FUS (Homo sapiens): relations recorded in MSigDB transcription factor motif sets

FUS has its expression controlled by EGR1; EGR2; EGR3; EGR4; FOXO4; LEF1; MAZ; NRF1; SP1; YY1.